CA7
Caenorhabditis elegans, Alliance of Genome Resources curated wild-type expression

Male specific neuron, innervates dorsal muscles

Identifier: WBbt:0003803
Parent terms: is a CA neuron

Genes expressed here (3):
- ida-1 (Receptor-type tyrosine-protein phosphatase-like ida-1): (Nematoda Life Stage, in situ reporter) PMID:11086294
- cho-1 (High-affinity choline transporter 1): (Nematoda Life Stage, in situ reporter) PMID:26705699
- unc-17 (Vesicular acetylcholine transporter unc-17): (Nematoda Life Stage, in situ reporter) PMID:26705699
